decreased alveolar macrophage number
Mus musculus, Mouse Genome Informatics, Mammalian Phenotype annotations of single-gene genotypes

reduction in the number of round, granular, mononuclear phagocytes found in the alveoli of the lungs which ingest small inhaled particles resulting in degradation and presentation of the antigen to immunocompetent cells

Identifier: MP:0014229
Synonyms: alveolar macrophage hypoplasia; reduced alveolar macrophage number
Parent terms: is a abnormal alveolar macrophage number

Genes whose perturbation gives this phenotype (1):
- Il36g (interleukin 36G): Il36g<tm1Lex>/Il36g<tm1Lex> PMID:29848754
